# resistance to chemicals: decreased (copper(2+))

Organism: Saccharomyces cerevisiae S288C
Source: Saccharomyces Genome Database phenotype annotations

Genes whose perturbation gives this phenotype (6):
- BSD2 (Bsd2p): null, classical genetics PMID:7935419
- CUP1-1 (metallothionein CUP1-1): null, classical genetics, mutant allele is a deletion of the entire CUP1 locus PMID:3536930
- CUP1-2 (metallothionein CUP1-2): null, classical genetics, mutant allele is a deletion of the entire CUP1 locus PMID:3536930
- HIP1 (histidine permease): null, classical genetics PMID:9790586
- PXL1 (Pxl1p): null, classical genetics, YNB PMID:32389645
- QDR2 (cation transporter): null, classical genetics PMID:23106982

Parent terms: is a resistance to chemicals: decreased
